Organism: Homo sapiens
Source: Harmonizome dataset GO Biological Process Annotations 2023
Set type: biological process
Association: gene-biological process associations from curated gene annotations
Measurement: association by literature curation

Genes (44):
- FXR1 (FMR1 autosomal homolog 1)
- GPM6A (glycoprotein M6A)
- ABITRAM (actin binding transcription modulator)
- CCR7 (C-C motif chemokine receptor 7)
- NELL1 (neural EGFL like 1)
- PIK3R1 (phosphoinositide-3-kinase regulatory subunit 1)
- DPYSL3 (dihydropyrimidinase like 3)
- PALM (paralemmin)
- CLU (clusterin)
- RIPOR2 (RHO family interacting cell polarization regulator 2)
- FMR1 (fragile X messenger ribonucleoprotein 1)
- MYO10 (myosin X)
- PLPPR5 (phospholipid phosphatase related 5)
- PRKCD (protein kinase C delta)
- MIEN1 (migration and invasion enhancer 1)
- CCL21 (C-C motif chemokine ligand 21)
- WASL (WASP like actin nucleation promoting factor)
- FSCN1 (fascin actin-bundling protein 1)
- PPP1R16B (protein phosphatase 1 regulatory subunit 16B)
- NLGN1 (neuroligin 1)
- BCAS3 (BCAS3 microtubule associated cell migration factor)
- TENM1 (teneurin transmembrane protein 1)
- RHOQ (ras homolog family member Q)
- MYO3A (myosin IIIA)
- RAB5A (RAB5A, member RAS oncogene family)
- ARF6 (ARF GTPase 6)
- DOCK11 (dedicator of cytokinesis 11)
- DMTN (dematin actin binding protein)
- GAP43 (growth associated protein 43)
- AGRN (agrin)
- MYO3B (myosin IIIB)
- NEURL1 (neuralized E3 ubiquitin protein ligase 1)
- DAAM2 (dishevelled associated activator of morphogenesis 2)
- RALA (RAS like proto-oncogene A)
- SRGAP2C (SLIT-ROBO Rho GTPase activating protein 2C)
- TENM2 (teneurin transmembrane protein 2)
- CAPZB (capping actin protein of muscle Z-line subunit beta)
- FXR2 (FMR1 autosomal homolog 2)
- ARHGAP44 (Rho GTPase activating protein 44)
- RAB17 (RAB17, member RAS oncogene family)
- FNBP1L (formin binding protein 1 like)
- CDC42 (cell division cycle 42)
- ARAP1 (ArfGAP with RhoGAP domain, ankyrin repeat and PH domain 1)
- TGFB3 (transforming growth factor beta 3)

Set: regulation of filopodium assembly
Any process that modulates the frequency, rate or extent of the assembly of a filopodium, a thin, stiff protrusion extended by the leading edge of a motile cell such as a crawling fibroblast or amoeba, or an axonal growth cone. (Gene Ontology, GO_0051489)
Link: http://amigo.geneontology.org/amigo/term/GO_0051489
